Organism: Homo sapiens
Source: Enrichr library GWAS Catalog 2025
Set type: genes mapped to variants associated with a trait
Resource: https://www.ebi.ac.uk/gwas

Genes (105):
ACP4, ADPRHL1, AFF3, AGMO, ANKRD31, ANKRD7, ARHGAP18, ASTN2, ATG7, ATP13A5, BRD1, CAB39L, CAPZA2, CD70, CHD1L, CNTN4, COL24A1, CORO1C, CTNNA2, CTSZ, CXXC4, CYBRD1, DKK2, DNAH14, DOCK5,
EML6, EPHA6, FARP1, FBXO40, FGF14, FKBP9, FSTL5, GABRB1, GDI2, GLDC, GLYAT, GOLIM4, GPR149, GRID2IP, GSTO2, IFNGR2, IL17RE, INPP5B, INTS13, IQGAP1, ITGBL1, KCNN3, KIF2A, LCE5A, LHFPL3,
LIN9, LMNA, LRMDA, MAML1, MARCHF1, MECOM, MET, MLKL, MSRB3, MYEOV, MYOM2, NCOA7, NDUFA12, OSBPL3, PBX1, PCM1, PDE10A, PDE11A, PEBP4, PLAGL1, PLCH1, PLCXD2, PPP2CB, PRTG, PSD3,
PURG, PUS1, RAB4A, RAET1G, RNF216, SAMD8, SERPINI2, SGCZ, SON, SORCS2, SPTA1, ST3GAL1, ST6GAL1, STXBP5, TAFA1, TBC1D8, TFEC, TFRC, THEMIS, THSD7B, TMEM135, TPD52L1, TRMU, TTC9, UTRN,
VTI1A, VWA8, WDR41, WRN, ZFR2

Gene set: HEEL BONE MINERAL DENSITY X SERUM URATE LEVELS INTERACTION
